# Signaling by Hippo

Organism: Rattus norvegicus
Source: Reactome, Enrichment Map gene sets
Note: members projected from human orthologs

Genes (19):
- Ywhae (tyrosine 3-monooxygenase/tryptophan 5-monooxygenase activation protein, epsilon)
- Lats1 (large tumor suppressor kinase 1)
- Wwtr1 (WW domain containing transcription regulator 1)
- Nphp4 (nephrocystin 4)
- Stk3 (serine/threonine kinase 3)
- Stk4 (serine/threonine kinase 4)
- Ywhab (tyrosine 3-monooxygenase/tryptophan 5-monooxygenase activation protein, beta)
- Amotl1 (angiomotin-like 1)
- Dvl2 (dishevelled segment polarity protein 2)
- Yap1 (Yes1 associated transcriptional regulator)
- Amot (angiomotin)
- Amotl2 (angiomotin like 2)
- Tjp2 (tight junction protein 2)
- Casp3 (caspase 3)
- Wwc1 (WW and C2 domain containing 1)
- Sav1 (salvador family WW domain containing protein 1)
- Mob1a (MOB kinase activator 1A)
- Lats2 (large tumor suppressor kinase 2)
- Tjp1 (tight junction protein 1)

Identifier: R-RNO-2028269.1
